# sno(s)RNA-containing ribonucleoprotein complex

Organism: Homo sapiens
Source: Gene Ontology annotations
Aspect: cellular component
Evidence codes: IBA biological aspect of ancestor; IDA direct assay; IEA electronic annotation; ISS sequence or structural similarity; NAS non-traceable author statement; TAS traceable author statement

A ribonucleoprotein complex that contains an RNA molecule of the snoRNA family and associated proteins. Many are involved in a step of processing of rRNA molecules: cleavage, 2'-O-methylation, or pseudouridylation, but other RNA types can be targets as well. The majority fall into one of two classes, box C/D type or box H/ACA type, which are conserved across eukaryotes and archaea. Other members include the telomerase RNA and the ribonuclease MRP RNA.

Genes annotated directly (8):
- LSM6 (LSM6 homolog, U6 small nuclear RNA and mRNA degradation associated): part of, IBA
- MPHOSPH10 (M-phase phosphoprotein 10): part of, NAS PMID:9450966; IEA
- NAF1 (nuclear assembly factor 1 ribonucleoprotein): part of, IDA PMID:16601202; IDA PMID:17135485; IEA; IBA
- NHP2 (NHP2 ribonucleoprotein): part of, ISS
- NOP10 (NOP10 ribonucleoprotein): part of, TAS PMID:9843512
- NOP56 (NOP56 ribonucleoprotein): part of, IDA PMID:17636026
- NOP58 (NOP58 ribonucleoprotein): part of, IDA PMID:17636026
- SNRNP40 (small nuclear ribonucleoprotein U5 subunit 40): part of, NAS PMID:9774689

Further genes annotated to more specific terms (19):
- RRP9 (ribosomal RNA processing 9, U3 small nucleolar RNA binding protein)
- FBL (fibrillarin rRNA 2'-O-methyltransferase)
- POP4 (POP4 ribonuclease P/MRP subunit)
- RMRP (RNA component of mitochondrial RNA processing endoribonuclease)
- RPP14 (ribonuclease P/MRP subunit p14)
- RMP64 (ribonuclease MRP subunit p64)
- DKC1 (dyskerin pseudouridine synthase 1)
- POP1 (POP1 ribonuclease P/MRP subunit)
- RPP25L (ribonuclease P/MRP subunit p25 like)
- SNU13 (small nuclear ribonucleoprotein 13)
- FBLL1 (fibrillarin like rRNA 2'-O-methyltransferase 1)
- RMP24 (ribonuclease MRP subunit p24)
- POP5 (POP5 ribonuclease P/MRP subunit)
- GAR1 (GAR1 ribonucleoprotein)
- RPP38 (ribonuclease P/MRP subunit p38)
- RPP30 (ribonuclease P/MRP subunit p30)
- POP7 (POP7 ribonuclease P/MRP subunit)
- RPP40 (ribonuclease P/MRP subunit p40)
- RPP25 (ribonuclease P/MRP subunit p25)

Identifier: GO:0005732
Parent terms: is a ribonucleoprotein complex
Child terms with annotated genes: ribonuclease MRP complex (13); box H/ACA RNP complex (4); box C/D RNP complex (6)
